# RP11-465L10.7

Organism: Homo sapiens
Source: miEAA, NPInter mature

microRNAs (1):
- hsa-miR-106a-3p
